# atfs-1 (Stress activated transcription factor atfs-1)

Organism: Caenorhabditis elegans
Source: ChIP-Atlas target genes
Method: ChIP-seq peaks within 1 kb of the transcription start site, averaged over public experiments; at most 1,000 genes are listed

Genes ranked by mean peak score (762):
ymel-1, aex-5, Y43F8B.2, B0205.13, Y80D4G.2, atfs-1, Y62E10A.3, C53C11.4, Y57G11C.8, F19B2.5, clec-9, puf-9, atat-2, hpd-1, hsp-60, Y22D7AL.10, C26H9A.3, Y8A9A.2, tag-115, rpl-12, lin-54, hsp-25, tctn-1, cyc-2.1, hsp-6,
C37H5.5, pek-1, K08D8.6, K08D8.1, pck-2, Y51B9A.5, C55C3.8, fbxa-75, ZK1053.2, spg-7, Y47G6A.14, Y62H9A.7, sre-47, Y11D7A.7, C46C2.2, Y41E3.13, rpa-2, H28G03.2, vdac-1, sto-4, R05G6.5, panl-2, F31E3.12, rpl-15, K11H12.8,
K11H12.1, cyp-33C8, ltd-1, frm-5.2, C34C12.8, trf-2, srw-82, T24A6.1, C04C3.4, C04C3.14, tasp-1, rnf-113, K01G5.10, rpl-35, clec-223, clc-23, ZC250.4, ZK1248.17, H41C03.3, DC2.5, F57G12.1, fbxb-58, C43G2.3, atm-1, F56C11.3,
ugt-19, tin-44, hat-1, M03C11.3, nhr-132, C14C6.5, ugt-50, F44E7.4, prel-3, try-10, F15B9.10, mask-1, F44E5.4, K08F11.1, egl-10, elk-2, hmgs-1, F25B4.4, mdt-26, ift-43, fut-3, rpl-3, slrp-1, C37H5.13, mvk-1,
T27A8.7, cdr-2, F14F7.5, ins-39, nrde-2, atad-3, Y39E4B.6, iff-2, F54C9.14, fem-1, drp-1, acly-1, ldh-1, rsp-6, C33H5.13, haf-3, F57A10.2, clu-1, cdr-4, prp-40, zip-9, tatn-1, F17C11.26, gld-3, T07F8.4,
F10E7.11, W02D3.4, W02D3.13, mtrr-1, Y39B6A.43, rbm-12, Y106G6D.5, vps-39, snx-17, T26A8.4, pdtf-1, stl-1, sacm-1L, ppm-2, nhr-226, nhr-115, nhr-193, age-1, epn-1, ipgm-1, fbxa-221, F44E7.5, E01G4.3, C17H11.4, eco-1,
C53B7.6, mai-1, gpd-3, gpd-2, hsp-3, C15H9.5, egg-5, ftt-2, phf-15, F09E5.8, B0284.3, nhr-57, skn-1, T13C5.6, C14F11.7, nhr-48, mel-46, lsy-13, prp-19, emb-1, K10D2.5, set-21, rpl-7A, scpl-1, rpl-18A,
Y17G9B.5, rps-19, hsr-9, Y47H10A.4, eel-1, arf-1, ZK470.4, unc-82, spat-3, trap-2, ile-2, K07C5.3, K07C5.13, unc-85, serp-1.1, prx-19, ugt-13, spe-48, fbxa-90, efl-1, spgt-1, atp-3, F27C1.2, chca-1, F55H12.7,
F09C8.2, ints-8, bet-2, F55C5.17, kin-19, Y71F9AR.2, sws-1, mrps-35, hrpu-2, cls-2, R107.5, dut-1, K07A1.13, cit-1.2, cit-1.1, F41H10.3, vps-41, egl-30, C53H9.4, egg-6, ubc-6, nlp-4, mog-4, cfim-2, aka-1,
Y51F10.4, F59C6.18, mec-6, vps-60, srh-76, F41E6.15, abcf-2, T27E9.2, lin-15B, Y18D10A.4, M163.1, coa-4, slc-25A51, T20D3.14, F39E9.14, eef-1G, ctf-4, pqn-87, drap-1, sec-61.G, F32D8.7, F32D8.13, set-25, tric-1B.1, swsn-7,
rps-3A, ifet-1, ida-1, smc-6, pcs-1, lin-7, cri-3, clpf-1, Y54G11A.9, Y54G11A.17, elof-1, mxl-3, T09F3.7, cebp-1, Y105C5A.10, npp-18, F11D11.4, F11D11.3, pqn-59, Y59A8B.24, eef-1B.1, cpt-2, aco-2, C08F8.9, srsx-6,
spc-1, srlf-36, nhr-90, pqn-51, dpy-23, K11D12.14, gei-13, F46H5.2, vrp-1, snr-4, Y54G2A.28, hsp-12.3, F38E11.9, cct-8, Y55F3AR.2, F22H10.2, sqd-1, klp-6, tbb-2, Y23H5B.3, wshc-2, vha-12, srh-246, cnnm-2, algn-7,
R04E5.9, his-66, his-65, his-58, his-57, his-47, cyp-31A2, fdps-1, cdc-48.1, ZK1290.5, ndk-1, mdf-2, glit-1, dnj-14, T28B8.1, cert-1, hpo-29, F55H12.2, sucl-1, ugt-2, rig-4, cbp-1, T08G5.3, H40L08.9, H40L08.3,
zip-2, mdl-1, F31E3.6, sptf-3, his-62, his-61, rbm-39, atg-3, Y34D9A.8, zfp-3, cox-5A, plrg-1, dod-3, dnj-13, F54D5.9, C54F6.20, C54F6.18, sek-3, tba-1, cox-5B, ZC506.1, rplp-1, phb-1, hsp-1, gtsf-1,
clec-196, allo-1, rpl-27A, nduf-2.2, dlc-1, atx-2, pole-3, ecps-1, rpl-41.2, rpl-41.1, gnrr-1, rps-28, rocf-1, pqn-71, lin-46, coq-1, Y75B12B.11, Y41D4B.4, R186.8, R186.3, F10E7.2, fndc-1, cchl-1, T27E4.7, tufm-1,
pph-5, lin-9, brc-1, acs-19, W09C5.12, par-5, din-1, M117.3, emb-8, rab-5, nmat-2, nfki-1, jtr-1, epg-9, Y77E11A.7, T02E1.2, C18B12.4, wapl-1, sco-1, htz-1, C01F1.6, rml-4, mab-10, Y53F4B.7, T24B8.3,
tos-1, tag-340, sec-15, nhl-2, lgg-1, kin-1, his-68, his-67, alg-5, adm-2, C28G1.2, fdx-2, Y73F8A.26, ubql-1, pdi-3, let-70, klc-1, atg-7, nduf-6, dnj-1, F09E10.7, F09E10.1, B0035.15, osm-11, epc-1,
Y111B2A.12, ntl-11, his-24, asp-19, C55A6.10, C55A6.1, trap-3, sec-61.B, meic-1, rab-7, myrf-1, mex-1, W03C9.5, F37F2.2, tftc-1, selt-1.1, ppgn-1, R11A5.6, K05C4.8, CC8.2, mrps-10, aldo-1, gtap-2, ZK632.4, zig-9,
nhr-79, mig-38, eat-16, F40F11.3, otub-2, R07E3.4, zipt-7.1, upp-1, tmem-107, rps-26, gmps-1, cap-2, unc-14, rbc-2, asp-8, Y54G11A.2, ndua-8, Y54F10AM.15, Y1A5A.1, F58D5.5, C36E8.6, C09G9.1, tba-2, nhr-65, his-72,
C47B2.2, ubc-9, pot-3, acs-13, F29B9.7, F29B9.5, snr-5, pas-5, lin-66, cuc-1, czw-1, F20D12.12, F07H5.13, vha-8, ubc-20, pcyt-2.1, mxl-2, lsm-6, C17H12.2, vha-16, tre-1, set-16, pdi-6, fat-6, drr-2,
dad-1, col-181, atf-6, ZK822.9, Y53F4B.26, T22C1.11, pkhm-2, clec-122, tspo-1, fbxl-2, unc-23, phb-2, cnk-1, sld-2, nhr-104, larp-5, dpsm-1, T28D9.11, T28D9.1, R11E3.1, twf-2, nhr-1, eelo-2, Y25C1A.8, F08G2.8,
cpt-3, Y71A12C.2, plp-1, mrpl-45, cyp-14A1, cyp-13A8, warf-1, Y119D3B.12, F45E4.6, F17C11.6, F17C11.13, tir-1, tim-1, grk-1, Y75B8A.23, rab-14, nipi-3, idh-1, glp-4, C33D9.3, dpy-27, abf-1, ssq-4, epg-7, eif-2Bgamma,
pdhk-2, pcrg-1, mek-1, enol-1, bcat-1, ZC262.7, Y53G8AL.1, F55A11.6, F22D3.4, F08A8.8, E04F6.6, C06A6.2, adh-1, scd-1, lst-4, his-56, his-55, his-46, his-45, ccar-1, kin-29, fbxb-72, W06H8.6, K10C3.4, mom-1,
lev-9, ins-13, F13H8.2, tsp-9, trap-4, swsn-3, madd-3, hlh-11, ccf-1, bmy-1, Y56A3A.22, K04C1.3, F09E5.11, rnp-8, mtm-3, his-37, C50F4.6, K11D2.4, tbb-1, rib-2, pfn-2, nurf-1, mai-2, eef-1A.2, B0546.4,
pde-6, Y95B8A.6, tag-30, fau-1, rps-24, rpl-39, phip-1, let-92, lbp-9, fld-1, ech-2, dyn-1, dnj-29, crt-1, cids-2, ndua-2, pir-2, C26F1.3, C16B8.3, pfkb-1.2, C09E9.1, lelo-2, spat-2, nra-2, lin-53,
C18B2.4, ugt-65, inx-13, C11G10.1, myrf-2, myo-2, cdf-2, Y73F4A.1, F13C5.2, B0035.21, wwp-1, madf-9, irld-1, icd-2, his-48, B0410.3, xbp-1, tkt-1, seip-1, pals-34, npp-8, mrpl-37, mlcd-1, lipl-7, lin-38,
lin-23, ife-3, asns-2, usp-4, F26D11.12, B0348.10, znf-598, unc-115, ulp-4, oaz-1, wht-3, set-9, har-1, eif-2A, tpi-1, mig-5, let-526, cgh-1, cct-1, asp-1, ccdc-12, Y69A2AR.18, Y106G6E.8, F48C1.3, C07H6.9,
C04A2.15, imb-3, Y48G10A.2, vps-32.1, ugt-61, plin-1, nprt-1, icd-1, hmg-1.2, frm-10, cutl-6, etfr-1, W01A8.2, F22D6.9, F22D6.8, C56C10.7, rict-1, ncl-1, lin-59, gfm-1, ZK112.4, unc-57, ufm-1, tomm-7, crh-2,
coq-5, rips-1, R08E5.1, C34D10.5, unc-16, mrp-5, gei-4, col-3, col-117, C35B1.5, C18F10.7, hsp-16.21, hsp-16.20, miz-1, eat-6, top-2, npp-3, cey-1, cup-14, ndub-8, saeg-1, coel-1, ZK470.2, C49A9.6, lec-6,
try-3, ntl-2.1, erd-2.1, best-9, wdr-12, pdi-2, mff-2, sars-1, C47E12.2, unc-60, lact-3, snu-13, F53E2.2, hlh-30, R02F2.1, hrpa-1, F42A6.6, gmeb-1, snf-10, smg-8, K04B12.2, F11E6.4, epic-1, sgt-1, btbd-10,
imp-2, his-9, his-26, his-25, his-14, his-13, his-10, enpl-1, Y48G8AR.8, Y38E10A.1, C06B3.6, cpt-1
